# regulation of synaptic vesicle budding from presynaptic endocytic zone membrane

Organism: Homo sapiens
Source: SynGO

Annotated genes (1):
- SLC2A4 (solute carrier family 2 member 4): PMID 28111082 (cultneuron, optical, knockout)

GO term: GO:0098694
